hsa-miR-7-1-3p
Homo sapiens, Harmonizome dataset MiRTarBase microRNA Targets

Link: http://mirtarbase.mbc.nctu.edu.tw/php/detail.php?mirtid=MIRT038677
Set type: microRNA
Association: target gene-microRNA associations from low-throughput or high-throughput microRNA targeting studies
Measurement: association by data aggregation

Genes (7):
CDC5L, CTC1, HUWE1, SMS, TBC1D1, UTP4, ZNF792
